microRNA set: GTF3C3
Species: Homo sapiens
Database: miEAA, NPInter precursor

microRNAs (1):
hsa-mir-30c-1
